Factor: ESRRA (estrogen related receptor alpha)
Organism: Homo sapiens
Source: GTRD 20.06 (part 4 of 4)
Method: at least one ChIP-seq meta-cluster of the factor in the promoter, -1000 to +100 bp from the transcription start site

Bound genes, continued:
RNU6-285P, FBXO22, LY6D, ENSG00000280028, ZNF490, H2AC10P, CDC42, C19orf12, ENSG00000259641, DUSP19, AC091173.1, HMGA1, GPNMB, NKIRAS2, DHRS4-AS1, ARL2, SNORD13, ENSG00000236591, GRSF1, EEF1G, ENSG00000256164, ZNF165, PKMYT1, TOE1, VPS35L,
EFCAB8, PROCA1, RAB1B, AL136172.1, DLX2, NABP2, MGAT5B, KANSL2, FBXO24, SAP18, LPAR2, AGAP3, DNPEP-AS1, ENSG00000251301, ENSG00000279161, ARID5B, RFC2, LARS2, EMX1, AC063962.1, DHCR7, YIPF2, BIRC3, JUP, PPFIBP2,
ANKRD2, ENSG00000228616, ZWILCH, PEX39, STAM-DT, GDPD5, NAPEPLD, LDHB, ENSG00000245322, STARD5, URB2, KATNAL2, MCRIP2, CORO2B, TMEM44, AC026191.1, MAPKBP1, RBCK1, PRPF38A, USP10, NLRC4, KLHDC10, EML3, FKBP1A, ENSG00000261886,
OSCAR, BCL2L2-PABPN1, DEDD2, AC010451.1, FAM3B, DLGAP1-AS6, TRIM46, ENSG00000224505, SNORD42A, PPP2R1B, FANCD2, RABGEF1, MACC1, S100P, TSSK6, LOC124903956, ENSG00000236936, RNF10, HCG20, ENSG00000280151, GFPT2, ERBB3, ZNF286B, RAD23B, FCHO2,
CEP44, AC004908.2, NCAPD3, ENSG00000215110, LINC02777, RASIP1, TRMT2A, EPHB3, SMC5, POU2F3, ENSG00000258529, CCDC57, DIP2C, TRAV30, SDK1, STAU2, MRPL20-AS1, C8G, TPMT, PAM, CDIPT, MROH8, ENSG00000234282, CPNE4, EMC9,
ZNRF2, TAT-AS1, ZCCHC9, GBF1, SAXO5, LOC124904546, GOSR2, FLOT1, MIR5091, LINC01003, SPRR1B, B4GALT3, EPRS1, PNISR, ISLR2, TMEM260, DTD2, VIRMA-DT, PKM, TIGD5, BRWD1, ADHFE1, TACC2, ARPC5, ATXN10,
FZD1, ENSG00000256206, RABAC1, MIR5087, TOP3B, SGTB, KDM6B, LRRC9, PPHLN1, ENSG00000229550, ARL6IP5, HDHD5-AS1, ENSG00000245768, MIR924HG, ENSG00000265342, SMPDL3A, LEMD2, LYVE1, UST, RBBP8, MMAB, PCBP2, SNAPC3, VPS18, EIPR1,
ENSG00000275198, CXCL13, ENSG00000280073, SND1, GGNBP2, SLC2A11, IL9R, TRGJP, CLPTM1L, ENSG00000230021, MINDY2, SLC51B, AC117383.1, CUBN, LAMTOR4, MAPDA, RESF1, MAG, GAK, MCFD2, ST8SIA1, KC877392.1, ZNF320, COPZ1, ZNF76,
PHAF1, ENSG00000280040, AL683813.1, DNAJC19, TRAPPC3, CLEC16A, AC009950.1, XPC, USP54, AP002993.1, TDO2, OGFOD2, TH, TEF, TDH, VARS2, ZNF785, CD47, RNF220, PAGE5, ENTR1, ENSG00000176124, TTC7B, AC007114.2, TMEM14B-DT,
MIR7-3, AHCTF1, ZMYND8, LRRC59, ZSWIM4, AC007036.1, AC078929.1, ESPNL, EIF5B, SNX12, CYP26A1, FBXL16, MZB1, RAF1, LIMD1, AKAP17A, SLC35E3, MAGIX, SLX4IP, GGCT, ENSG00000275294, LRRC51, HNRNPA1, MT-ND6, PPM1H,
RPS15A, CREBZF, THEM6, PNMA8C, GMFG, NFX1, MED26, API5, AL355810.1, ENSG00000261759, PGAP4, PTS, AC012588.1, DDX18, OSBPL8, GUSB, CCDC88B, ENSG00000256913, AC023300.1, ENSG00000226912, SAGE1, ITGAX, RPA1, AC009133.4, TUBAP10,
HMGA2, ENSG00000272931, KYAT1, JAK2, ERF, FAM161B, CHCHD1, UQCC6, DNM1, ECT2, SLC25A4, NOL10, VPS37C, ANKS3, MAP3K3, DUBR, STAG3L5P, NACA4P, ENSG00000204685, NTAN1, DNAI1, ENSG00000259687, ANKRD40, C11orf68, SNX18,
DYNLL2-DT, GLCCI1, FAM234B, GP6, RPL18A, LSM11, LINC01145, NECAP2, LINC01954, UGT2B11, PHIP, RPA2, KEAP1, RPL17, ATP6V0A4, RPL19P14, CNIH3, RAD51D, PTGIR, PPAN-P2RY11, RTN4R, ENSG00000278998, CENPO, ZDHHC19, PDAP1,
AP1G2, USP19, CCNL1, AKAP3, TIMM29, BORCS8, NUDT3, PRKRA, CLIP1, ZNF383, COQ5, AQP7, TFEB, FBXO7, SEZ6, CBFA2T2, SEPTIN2, GPCPD1, CIB2, PEX19, NDE1, HMGCS1, MAPK1, CCDC15, UTS2B,
CEP41, TRIM67, AL158071.4, CCAR1, RORC, NDUFA9, PPP1R13L, TMED10, PSMB5, LOC100130801, AP004609.1, AC005696.1, SLC35B2, NFKBIZ, CRAT, RABL3, IL6R, PHRF1, ALDH4A1, PTCD3, ENSG00000200895, KLC1, SLC22A17, SCAT1, MIR933,
IQCH-AS1, ENSG00000231933, ACAD10, PTAFR, CFD, PRR5-ARHGAP8, SNORD26, SYCP2, RFXANK, AC104389.2, NCOA2, KLHL12, ZNF565, TBL3, DERL2, LOC100288803, AC027644.3, SLC25A16, ABCF2, ENSG00000273270, ATF6-DT, CFAP20, SPPL2B, CTTNBP2, DISC1,
LOC646012, TIMM8A, AC012358.3, TACC3, NPAT, PLAAT3, GRN, NGEF, DHRS4, KCTD5, PRSS22, ENSG00000245750, STEAP1, GPATCH2, RELN, CISH, STEAP3, ANKIB1, ANKMY2, NFS1, GPR35, DRG2, USP49, ENSG00000248996, CLDN14-AS1,
FAM107B, THUMPD1, ENSG00000260729, GUSBP11, VASN, JMJD8, SIKE1, ENSG00000237138, AL592146.1, METTL18, MIR3622B, ENSG00000267282, GRAMD1C, AC068205.1, TMBIM6, ENSG00000240875, ENSG00000233806, CREB3L2-AS1, ZNF254, ENSG00000213888, DHRS2, AC027682.6, GPR132, GOLGA4, SUOX,
RNY1P15, ZKSCAN1, ZFAND2A, LENG8, PHACTR4, KDM7A-DT, LINC02210, PMF1, PPP4R3B-DT, GRK5, HUS1, RTN4RL1, WDR6, ENSG00000223485, CIZ1, LINC02579, MT-TL1, AC008764.7, SBNO2, ENSG00000279040, IRF2BP1, TRPM6, NCAPD2, CSNK2A1, ABCC3,
BMPR1B, AC023790.2, ENSG00000246250, ENSG00000253695, HCLS1, RPLP0P10, AL139286.2, RALGDS, SLC26A9, TOMM6, TGDS, RBM25, SLC25A6, TTI1, GRHL2, TP53I11, GSDMD, LINC01962, MICAL3, NLE1, CASTOR1, STARD10, LOH12CR2, MDH1, POR,
ENDOG, ENSG00000265799, MIR378A, VPS26C, LNPEP, IDO1, CRLF3, PC, ALKBH2, SKIC8, S100A9, ENSG00000271380, LNP1, CPTP, ENSG00000240524, ENSG00000257489, FCHSD2, TMEM250, ENSG00000283332, EBAG9, SNAPIN, DNAJC11, CLDN7, RNF145, TRMT61A,
LINC02226, ASAP2, LOC107986951, CHURC1, FOXK2, SELENOH, HMGN4, MIR4661, ENSG00000228242, UBTF, PLA2G4B, AUTS2, RPS7, DNAJB6, ENSG00000258311, ATP6V0A2, ATP2B4, SAT1-DT, CHMP6, STARD3, RNU6-490P, KCNB1, NFE2, PIGU, SLC38A10,
AC098828.2, ENSG00000231468, POLG, EPB41L4B, TRAPPC4, FBXW11, ST7-AS1, WEE1, BTBD3, PRORSD1P, FAM178B, AC007881.2, PIP5K1B, AL136131.3, ARHGEF11, RPL22, FBXO15, NHLRC1, SCGB1A1, STMN1, PLEK2, MAB21L4, DSG2, PHF5A, PISD,
SLC12A8, ZSWIM8, ENSG00000232098, SERPINB6, CCDC127, MFAP3, MTMR9, TRMU, AC010761.1, ENSG00000233996, MRPS17, MAGI1-AS1, GTF2F2, ASB1, COPS7A, AL008718.2, ARHGAP26, LINC03051, FLNB-AS1, AC079336.1, CASS4, ENSG00000280152, CCDC86, GABARAPL1, NDUFC2,
IBA57-DT, NUP54, ENSG00000282682, ARHGAP42-AS1, PJA2, ENSG00000277108, LINC02395, RNF141, SRSF3, ATP2B1-AS1, KIF5B, KATNIP, MRPS22, DPYD-AS1, ENSG00000272662, PGBD2, FZD5, ATP4B, PABPC4L, XRCC2, LOC105371762, MVB12B, MRPS26, RPL21P67, XRCC1,
RNPC3, SLC25A25, AGPAT3, GSTA4, ALOX12B, PNPLA2, TSR3, CDC37L1, KRT78, STON2, CASP9, ENSG00000226944, ENSG00000280266, CCNE1, ENSG00000226396, ENSG00000277072, EXTL1, CHCHD10, AC092431.1, SCAF4, PACSIN2, AC009522.1, GRAP2, ABHD2, C3orf52,
GTF2IP4, NOP16, TCP11L2, BX649601.1, ANKS6, CNOT12, LINC00467, PHKA2, CIAO3, ING5, LOC100418723, SELENOF, ENSG00000254860, APBA2, MPV17, AC006299.1, ISYNA1, UROS, RPS10, AC011731.1, TMEM102, AC010327.5, TPRG1, LOC102723413, ENSG00000225511,
GAR1-DT, SIDT2, MIR4695, AC022784.3, MLF2, RRN3, COQ7-DT, RPS19, CDS1, RAP1GAP2-AS1, SLC22A15, HDAC4, NCBP3, WT1-AS, PAN2, PCNX4-DT, TNNI3, RASL11A, PRDX2, MYC, MIR4449, EFCAB12, CLDN6, SLC25A42, DCTN1,
INKA2, TEX38, ENSG00000280187, TBC1D9B, LINC01140, AL160413.1, SGK1, ENSG00000259316, TSC2, PTPN21, MYL6, TDH-AS1, BCL3, MIR149, PRSS27, GLYATL1-AS1, CCDC71, RNU4-92P, KCNJ16, SNF8, JAG2, ARHGDIB, LINC01825, MKNK1, CDK18,
ME1, CSRP1-AS1, CBX5, MXRA8, AC010319.3, CRYM, ENSG00000228238, OFD1, SPINT1-AS1, DBR1, NDUFB2, ZNF599, ENSG00000234509, DBP, PPM1J, ITGB7, ADAMTS14, RHBDD2, ENSG00000237637, EMC1, ZPR1, UBQLN1, ZNF93, NUCKS1, PRKD1,
IPO4, TTLL7, KANSL3, AOPEP, GAS5, MPC1, GABBR2, CSPP1, ZNF862, ENSG00000167774, CIAO1, B3GALT6, AL138767.1, RPS8, AD000671.3, ARHGAP28, ENSG00000264538, AL133551.1, PKD1L2, SIPA1, TMEM41B, SLC8B1, PNKD, KCTD9, SAXO4,
LINC01300, ABT1, DHX16, MCCC1, ENSG00000278863, UBALD1, ALYREF, TTF2, WFDC3, ENSG00000228700, LCN8, PLBD2, CCM2L, MAN2A2, SLC22A23, ZNHIT6, CSF3R, ENSG00000254762, CLASP1, RRAD, SH2B2, ZNF577, PRSS16, MACROD1, SNRPA,
GLOD4, OGFOD3, TRAM1, USP47, BTK, CEACAM21, SALL4, ENSG00000223473, GCN1, CIAPIN1, AC104695.4, FDX2, AL357314.1, SLC52A3, YAF2, EFNA1, PFAS, PTPRH, TTC17, LOC105370921, TDP1, Z93930.3, ARL14EP, TRMT6, HELZ2,
GSK3B, BLOC1S5, MGST2, EPHB2, EOLA1, TUBB8P1, EGR2, CRTC3, AC104534.1, AC027307.1, SLC24A1, NIPBL, CYTOR, CSTF2T, MPND, ERP27, NSL1, USP25, SMIM10L1, MRPL53, ZNF821, PCLAF, SNED1, MRPL45, MUS81,
ENSG00000279861, TM9SF2, TBC1D13, PER2, NMU, FHL1P1, PIGBOS1, AP001160.3, AC004771.4, USP35, SNHG25, ATXN7, GTSE1-DT, LIAT1, NCOA1, UBE2H, ATXN2L, RAP1GAP2, TM4SF4, MCUR1, SCAF11, AC005703.1, LILRB3, LINC00901, GARIN5A,
UBXN2A, MTRF1, RRM1, LSP1, AURKC, DUSP9, IFT46, ENSG00000251844, ENSG00000279362, RNASEH2B, ENDOV, CPSF2, ERGIC3, RRP1, PTRHD1, ENSG00000246889, MICA-AS1, S100A5, PRKAB1-AS1, SRGAP2C, PNPLA1, GGT6, AC100778.2, LRRC43, CSTF3,
CDK19, IMMT, ASCC1, BACE2, AGO3, AP2M1, ENSG00000279886, DEF6, FKBP10, LINC00654, MECOM, PDCD4, SEC11A, ENSG00000185168, ADGRB2, AC093503.1, RPL3P4, ACP2, AC087521.1, FIRRM, MTUS1-DT, SLC27A6, C19orf47, DRC8, ENSG00000280104,
DDC-AS1, TMEM216, ENSG00000275121, ZHX2, TLCD3B, AC145285.3, ENSG00000273257, ENSG00000249406, EML4, ITPR1, CSDE1, AKAP2, SYT12, AC080078.1, GLMN, ASXL2, SACM1L, CSE1L-DT, ATF5, RPLP2P4, STARD3NL, MT-TV, MIR1205, MIR3195, MRPL3,
FLJ38576, ATP5MC2, SNHG11, TEX47, AMT, AC113192.3, FLVCR1-DT, RNU7-26P, ZNF510, AL592430.2, LOC124900268, ENSG00000253702, EPM2A-DT, RHOV, UPF3A, WWTR1-AS1, ENSG00000169662, UBE2R2, DHX36, PDK1, SERPINF1, ENSG00000264503, PROP1, KIF1A, HCFC1R1,
AC091563.1, PPIL3, SCMH1-DT, NAPG, ENSG00000229766, DESI1, ENSG00000276718, MAPK10, CCDC59, CCDC24, ARFGEF2, LOC102724877, CAND1, WDR82, ATOH8, GDF9, ENSG00000254979, SLC33A1, TMEM79, LINC02168, GOLGA2, ENSG00000228956, LOC101928525, UTP3, AC254633.1,
ZNF652-AS1, ELOVL6, SP7, KLF2P2, EIF3D, DLD, MAD2L1BP, RO60, MYORG, ENSG00000277511, MAP3K2-DT, ZFHX2, PSG5, NSMAF, AL450468.2, AMBP, PCBP4, RAPGEF2, RHOT2, TMPRSS7, MTHFD2P7, AC067747.1, CABIN1, UBXN1, PRKAB1,
DNAJB5-DT, PYCR2, HNRNPL, DNAAF19, ENSG00000234775, ENSG00000257512, SNHG4, NUP62, ARL8B, NOS3, SLC38A7, PSG4, KBTBD4, PPP6C, CFAP65, TMCO4, HSPG2, HES4, TTC34, ZNF184, RANBP9, MIF4GD, WDR20, MAFK, ENSG00000237980,
ENSG00000227616, RPL5P24, REV3L, COA7, ICMT-DT, CCT7, MIEN1, ENSG00000259867, MAF1, RGS5, INTS6L-AS1, HCP5, C5AR2, MNAT1, TDP2, BMAL1, ENSG00000262879, INTS6, EHBP1L1, ENSG00000177418, SNRPB2, KDSR, DONSON, PIGZ, CYB5R4,
LYRM4, AC051619.8, ITPKA, RGL1, PDZD7, RNVU1-6, AC024651.2, ZNF230-DT, MTIF3, LRRC74B, CDK6, CDK11A, ALKBH4, ENSG00000181135, H1-4, LYNX1, SLC39A9, MEF2C-AS1, ATG10, SZRD1, AP002761.4, NMT2, SLC4A1, GPRIN1, FAM181A,
RNF103, DGCR8, LINC00974, ENSG00000179277, CIRBP, CABLES1, ARMH2, RRP7A, SGPL1, ENSG00000260352, RPS26, ENSG00000248925, PKP4, TTLL12, BRME1, ENSG00000266824, MTHFSD, SPIN2B, CFAP184, PHOSPHO1, ENSG00000268186, BSN-DT, CDS2, ATP6V0CP3, METAP1,
LASP1, ABCC2, AL596094.1, CHD2, MRPS18B, DIAPH3-AS1, CCDC68, AC004839.2, ENSG00000279268, TARS3, HS1BP3, MCCC2, ATP6V1D, ENSG00000251161, ENSG00000280440, SLC35E1, PALB2, DPH5-DT, UBR4, DALRD3, AL161756.1, IGSF3, THAP9, SLC6A12, ENSG00000132204,
IPPK, CASK, ENSG00000203546, HAX1, PEX14, ENSG00000267518, OTOR, RNA5SP122, ZSWIM7, RBM26-AS1, PLD1, GARS1, REXO4, CGGBP1, NAXE, SLC35E2B, GRK4, RNU6-1084P, RPS17, ALKBH1, ENSG00000258665, ECE2, SLC39A11, LBX2-AS1, CKB,
METAP2, PRR7, RWDD2A, POLE3, DDX47, MYL7, SLC30A6, FAM149B1, ESRRA, ENSG00000237982, PLK5, PAXIP1, CYP4Z2P, THOC5, AC027335.1, HAUS1, PARD6B, GATC, ENSG00000252200, VNN3P, MARCHF7, H4C1, COPS3P1, ENSG00000250247, ENSG00000248993,
LINC02982, NANOS3, TPM3, PAPSS2, FMC1, PPP1CB, CACNA1G, ENSG00000230731, PDCD1LG2, CHD9, SNUPN, ENSG00000226965, AC119677.1, ZNF343, CASKIN2, LOC124904890, AC108482.1, METTL26, ALDH1A2, AC025048.1, OCIAD1, AC008750.5, RTN2, DHRS9, FUNDC1,
ALKBH3-AS1, SCPEP1, RRP12, SLC36A4, MLPH, TCF7, SLC29A3, TTC4, TNFRSF10A-DT, PSMG3-AS1, PLAGL1, PMS2CL, AC027801.1, PCYT1A, EXD3, IAH1, PHF19, USP30, ENSG00000259943, TXNDC12, FOXK1, CSGALNACT2, JOSD1, RBM45, AC005013.1,
KRTAP5-AS1, AC002470.1, SGTA, ELOVL1, PBRM1, C9orf43, RPL11, ENSG00000257767, ZNF891, AC015726.2, RBM17, TAOK1, BIRC7, ENSG00000270136, DECR1, RPIA, NSFL1C, FOSL1, DEDD, HIBCH, CLN8-AS1, VSIR, SGSM3, EMC1-AS1, AP005329.3,
ARL1, MRPL44, SBNO1-AS1, RNF14, MCAT, SLC43A1, NEK5, EPM2AIP1, MT-ND5, ENSG00000224896, RNF213, ZNF746, TRMT1, UBE2I, MANBAL, CHGA, LINC01399, EXOC3L4, VCPKMT, SIRPG-AS1, POLG2, AP000721.2, POLR1F, ENSG00000215105, NOP58,
FGD4, PATJ, PPP1R10, ZMAT5, SRXN1, CALML3, ENSG00000273432, SWSAP1, SNRPF, TXNL4A, ATAD2B, SEH1L, SNORD3J, SEC14L1, PSMD6, ENSG00000224897, ENSG00000229131, CCDC9, IGFL4, CPS1, TCP1, MIR4487, CENPT, ENSG00000233509, ENSG00000243491,
MBLAC1, DANT2, ZNF271P, PIERCE2, NBAS, AL022157.1, FOXO3, AC103949.1, APC2, SMAD5, ZNF175, FAM86B3P, AC139530.1, CLDN23, GPR107, MCM7, SNORA14B, RPS21-DT, SMPD4, POLD1, HELQ, RIN2, PIK3R1, PDCD2, HTR7P1,
PIGW, PUF60, MIR3190, CEP76, ARMC6, ENSG00000253455, SNX16, TTC9B, UQCC4, MIR4513, DUT, ABHD14B, MRAP2, LOC107984643, AJUBA, FGFRL1, ENSG00000226900, PARP1, ALAS1, CDK5RAP2, LITAF, DDX39B, AK3, PABPC4, LINC02981,
CCNA2, EIF3I, TMED7, SPAG5, PLAC1, ENSG00000247317, TMEM248, SAMD13, SLC10A3, CBLN3, C9orf152, SNHG12, ENSG00000260213, ENSG00000283590, MT-CYB, TCEA2, COQ10A, ZNF629, ZNF613, GAPVD1, EPIC1, SDHD, SLC38A8, AP000781.1, OBSCN,
NDUFAF7, ENSG00000280365, DYRK1A, AC005753.1, DAAM2, AC026461.3, C5orf24, ENSG00000272617, MUC19, MRAS, H3-3A, RNF43, LOC124903031, VTRNA1-1, HEATR1, ENSG00000255583, DOC2A, LGALS1, PTPN7, KIAA1671, ENSG00000267280, RPL3, RSAD1, NCOA7, ADRM1,
LOC105372710, SCO2, ENSG00000230715, TOMM40L, JUND, GSTZ1, RN7SL96P, GNB1, LINC02987, ANO6, LRCH4, ENSG00000250222, CORO2A, RAB2B, TANC1, LINC02015, CD55, SEC13, COX10, SLC9D1, RAD18, AGAP1-IT1, ENSG00000156273, ENSG00000115239, RPS4XP16,
MFSD6L, EEF1E1, STAT3, AC008592.2, XPO7, KSR1, KIAA0586, PGAP3, LINC01101, PRELID3A, GARRE1, LYST, LINC01128, BCL9L, ARHGEF5, COXFA4, INHA, TMEM203, POM121C, RNU7-27P, AP002815.1, NDUFS3, DAZAP2, IRX3, ENSG00000259738,
ISY1, ZMYND10, ENSG00000256950, EIF4H, CTSB, SF3B6, AC242426.2, SPRED1, FAM47E, RHOG, ENSG00000236200, SF3B2, CRBN, AL136090.1, KLHDC7A, RPL23A, ZFX-AS1, CRYBG1, LINC01056, MT1F, CYP2E1, TMEM230, MRPS28, BUD13, SLC60A2-DT,
CBFB, EZR, MLXIP, XNDC1N, PRPF18, ZNF274, FAM135B, CEP95, YBX1, CIP2A, STRA6, ZNF212, SLC25A32, SMARCD1, AL121790.2, ABTB2, PLAGL2, DUSP12, PTK2, SECISBP2L, LCMT2, NDUFAB1, ESRP2, UBE2Q2P1, RUVBL2,
LOC100128770, ADGRG3, KDM5A, MVP, TEX26-AS2, ENSG00000243802, CHD8, DSE, SF3A3, AL355607.1, RAP2C, MARF1, RNU5D-1, UNC50, NKAIN4, TMCO6, MBTPS2, WNT1, UBA6, ENSG00000268267, SUPT5H, ENSG00000259709, CLUHP3, PLSCR1, CCDC74B,
CRABP2, MRPL55, FFAR2, KARS1, DNAJC9-AS1, ENSG00000215154, TTC39B, SHROOM1, HNRNPC, EMC7, KICS2, USP22, FBXW2, ENSG00000254732, ACTG1P15, LINC02552, ZNF572, C2orf68, BTBD2, RPL21P127, TOB1-AS1, ZFYVE16, SETD4, EVL, BMS1,
C8orf82, WDR77, CDA, ENSG00000228323, MALAT1, TMEM126A, WDFY3, BATF2, CLN3, WTAP, TMEM209, NSG1, AHSA2P, PDE8A, MISP, NCOA5, DHDDS, ACSF3, CA5BP1, ZNF341, SNRPD1, PHLDB1, RBM19, ISOC2, ZNF331,
ENSG00000225969, RPS6KB1, ATF7-NPFF, NEPRO-AS1, THYN1, MBD5, ZNF875, CCNG1, ITGB8, NBPF11, TUBA3FP, RIDA, GALNT12, FGF18, TXNDC9, MIB1, ARL5AP3, AL358613.2, HEG1, FBXO2, TM9SF1, INO80B-WBP1, ENSG00000279971, PFKP, DNASE2B,
DPM2, TBX2, TMEM245, ITGA5, ACACB, SYNGAP1, AC124861.1, EPPK1, LINC02831, ENSG00000226819, SRSF10, PDE6G, PCDHB13, CDCA4, AC131934.1, NDUFAF6, EDF1, CCDC124, TEX22, JUNB, ATP5F1C, NIPSNAP2, DUSP18, NAF1, NTRAS,
SPIRE1, MATN2, ST13, TRAF5, MMP15, SSR1, NUTM1, NECAP1P2, CCZ1B, MEX3A, FBXO38, MORC3, SUCLG1, KBTBD6-DT, MIR4515, LOC105274304, KIF20A, FOXRED2, SPNS2, STAU2-AS1, UQCC1, PIGL, SEMA6B, RPS6KA3, URB1,
VPS54, MTRFR, AC009120.4, OSGIN1, HINT3, TMEM167B, ATP5F1D, RASGRP4, DNAJC5B, UBN1, ZNF674, RS1, RTEL1-TNFRSF6B, ATP5PO, ENSG00000225730, EMC4, DNAJC16, AK1, AC007249.1, ITGB4, GPRC5D-AS1, AP5Z1, VPS16, AC109597.2, RPUSD4,
PBXIP1, ABHD17B, RPL23AP61, ENSG00000250599, THAP6, LHFPL5, ENSG00000225098, TSACC, TLN1, SH2B3, SCAND3, ENSG00000232065, SIVA1, EIF4A2, SHFL, CTSA, FBXO28, BPNT1, TASOR, HSPB9, ZNF140, PATL1-DT, FAF1, PRO1804, NVL,
PDE7A, ENSG00000272888, ZNF268, ENSG00000253819, AP001267.4, SRPRA, WDR54, LNCOC1, MT-TS1, TRIP13, HIGD1AP13, ENSG00000259522, CPA5, UQCRC2, TIMM9, EPN2, KAZN, XRCC4, NAA20, CCT6A, RNPEP, MRPL13, TIMM13, LOC100419928, RNF224,
MRPS5, LINC00536, CRPPA, TFE3, ODF2, TMED2, RNU6-951P, TMEM138, ABCA2, WDR25, LARP1B, CT62, ENSG00000267268, SLC5A6, ENSG00000235912, INPP5A, TSPAN1, MARCHF10, CEP170, LINC01778, SULF1, AC010463.2, OPTN, ITGB1BP1, PTPRJ,
B4GALT5, EFHC1, CHST12, KY, ALDH3B1, AQP5-AS1, DLG5, IL18RAP, STX16, UBOX5, ANKRD31, NTHL1, ENSG00000238344, G6PC3, SLC39A13-AS1, ENSG00000196295, TDRD7, ARNT2, SORCS2, OSR2, RPL37A, TRIP12, CLSTN1, HNRNPF, DLGAP4,
ENSG00000273658, LOC107984807, MRPL2, PET117, AC006449.1, SIK3, CTNND2, TRUB2, GCAT, CCRL2, C19orf38, RACK1, PARP9, AL356488.2, KDM3A, METTL23, TBC1D14, DPP3, NOTCH1, BSCL2, PGS1, MCF2L2, LOC124900481, PDE2A-AS1, LINC00540,
CHD1, GZF1, TFPT, AC010271.2, THUMPD3, POU2F1, CUL4A, ENSG00000231170, TTC12, PILRA, GCA, FAAH2, SPINT2, PRDX5, SUGT1P3, CCDC88C, TEX2, ZNF250, MGLL, YWHAQ, TMEM33, BUB1B, SETD3, SRRM3, OSTCP1,
KIDINS220, MT-ND4L, AC004069.1, MAGEF1, ENSG00000269921, TOR1A, ENSG00000280560, TADA1, NUP93-DT, PJVK, NDUFS7, LINC01484, AP1B1, ENSG00000215464, SIGIRR, SCLT1, RC3H1-DT, AC010729.2, MRFAP1L2, MCEMP1, NDUFS8, ADGRF5, AL592431.2, COPS7B, MPDU1-AS1,
ATP8B2, PLK2, DTNB, PTPRO, ENSG00000259784, ENSG00000262001, TTI2, TOB1, AC084116.1, KHDRBS1, CFAP119, KMT2C, PRELID1, PSME3IP1, TMEM69, CAB39L, PRDM4, SNORA21, MAN1A2, LANCL2, HOXB3, HMGXB3, AC140725.1, AQP3, IPO5,
BICD2, RABGGTB, AOC1, ZNF263, SNORD32A, BYSL, NOL7, NFKBIA, LACTBL1, SGCE, RSL24D1, RPS27A, PSMB7, DLL1, SEPTIN7, DHTKD1, ENSG00000258082, EPS8L2, XIAPP1, GOLGA3, ATG16L1, ZNF487, ENSG00000256906, LOC105369885, HSPA4,
DOHH, PIGO, AC015802.5, ARPC1A, OSGIN2, ANXA11, ST3GAL5, CREBL2, PDE2A, RAB17-DT, SDCBP2, TBC1D9-AS1, TOLLIP, ENSG00000263482, ENSG00000214772, MOGAT3, AC073957.1, HLA-DMA, PEX12, KRTAP3-1, MAN2B2, FOXP1, MRPL21, SNRPG, ENSG00000140650,
SF3B4, KRR1, SSC4D, ENSG00000186301, SCO1, ENSG00000251685, ZNF462, PPP2R3B, LOXL3, PWWP2B, ARMH3, AGBL5-AS1, NRBP1, PRKRIP1, GATA2, SLC38A2-AS1, MSH5, NOLC1, SLC27A2, DHRS3, ATP6AP2, ATG16L2, AL645939.4, RNU6-972P, LINC00940,
RNF123, NUDC, XYLB, CKMT2-AS1, AKAP1, CHMP1A, URM1, TRIM23, ENSG00000270673, RALY, OR14A2, NSUN5P1, NAGPA, BMS1P4-AGAP5, ZNF252P-AS1, SYT7, TSEN54, ARHGEF4, PSMC2, ITGB6, ATAD1, TXNRD2, SPAG17, UBE2R2-AS1, ENSG00000275011,
GPT2, TMED7-TICAM2, PLIN2, ENSG00000259098, SMIM12, LETMD1, XTBD1, ENSG00000230899, RPL23AP77, GTF2A1-AS1, AC025265.2, H6PD, LOC124904522, FHAD1, ZDHHC5, AC018521.2, ENSG00000205622, SLC25A26, OR13J1, DRC9, ZNF823, FXYD5, ERVH48-1, DLC1, ENSG00000255992,
AC116025.2, VDAC2, WWC1, TTC21B, TMEM183A, ZNF646, KGD4, AL162171.1, NEK9, LINC02593, NUDCD2, RPS15AP20, CCNB1IP1, SNX7, MLLT10, APTX, ENSG00000268564, CEPT1, FAM167A, PRKACB, EPHB4, SCIN, SMC6, ENSG00000125514, TRAK2,
VPS52, ENSG00000226853, MRPS2, SLX4, ETV6, LGALS2, USP1, PCOLCE, PMS2, OPA1, ENSG00000281938, ENSG00000267552, FIZ1, PLCH1, ENSG00000255236, ZMIZ1, ATXN2, CSRNP2, TIMMDC1, PRMT2IP, Y_RNA, HEXIM2-AS2, ZBTB38, AC133552.5, BX284668.6,
UBE3C, BBC3, FAM110B, IQCK, SNCAIP-AS3, PLA2G4E, GUSBP5, ENSG00000240429, RHOBTB2, RCHY1, HS2ST1, TJP3, STAR, ZNF224, LCORL, ZNF317, ENSG00000259799, DBN1, ST3GAL1, TAP2, AFG3L2, MIR7-3HG, P3H4, ENSG00000283635, MT-TG,
TSPAN14, E2F2, SMIM2-AS1, ZRANB2-DT, ARAF, PTDSS1, RPS13P4, HARS1, DDX1, ZNF438, NR1H3, RNU6-180P, SLC20A1, ENSG00000267001, ATRN, ENSG00000268173, AC004817.3, PDE4D, S100A10, A2ML1, RNU6-1220P, PPP2R5E, ZNF584, EP400P1, RAD52,
ENSG00000257835, SKA3, ENSG00000228293, MRPS23, ZNF425, BAZ1B, ARMH4, RNU7-14P, PCNT, DPY19L3, SF3A2, THRAP3, LSM12, ENSG00000227671, SUGP2, MRPS7, FKBP4, SNX21, PDCD6, DBNL, FAM114A2, ERLN, SPRY4, TPX2, ENSG00000224093,
VAMP7, ENSG00000197536, SH3PXD2A, GPSM1, UAP1L1, MGME1, MIR4757, IK, ZNF546, MPIG6B, ENSG00000280138, BMP1, SRFBP1, CPT1C, COX10-DT, CLTC, INTS1, DNAJC25-GNG10, ZKSCAN3, PGM1, FLYWCH1, MT-TS2, ARRDC3, STMP1, DAB2IP,
RNU6-864P, ZNF594, AC104564.3, FBN1, RNU1-19P, LOC105371240, RBM27-POU4F3, HAUS8, ODAD1, LEMD3, AL512288.1, DCAF12, ENSG00000257545, GEMIN4, MIR4736, SIRT4, NEK3, LINC02408, AFF1, ENSG00000233058, A2M, ENSG00000247199, CDC34, AL109811.4, ENSG00000215440,
PAX9, ILF3-DT, ZNF205, NFE2L1, LMX1B-DT, NBEAL2, LRWD1, HIPK1-AS1, DENND1B, GNPNAT1, ENSG00000280053, MIR4729, MAPKAPK2, PIKFYVE, CUEDC1, PLEKHM3, DPH3, LOC93429, RUSC2, DNAJB5, FASTKD3, SNORD49A, RBAK-RBAKDN, CD46, ATAD3A,
SAT1, PPP2R5C, FAM133B, STXBP1, RARA, VPS13A-AS1, CCN5, WWP1, CIART, PDHB, MRPS21, RPS28, ACYP2, CHRNB1, VTCN1, ENSG00000229539, FAU, SIRT1, ENSG00000267618, LINC03021, SAMD14, RCE1, TBCB, PLXNB2, RNF40,
LINC03057, ARPC1B, ACO2, AC007849.1, CHST1, FABP6, ENSG00000257488, HCAR1, SLC12A4, NRBF2, YIPF6, ZNF644, ZNF148, MRPL42, QRSL1, CRYZ, ABCA17P, HCCS, PELATON, SNORA71D, CTDP1, XKRX, ENSG00000252850, CFL1P1, TBL1XR1,
RMND1, CCDC80, ENSG00000255292, ENSG00000254692, EXT2, VDAC3, MTRES1, AC068473.5, BPHL, ZNF391, ITGA3, CYB561, LINC00160, ADPRHL1, BATF, ENSG00000280359, PHF24, TPI1P2, FOXD1, EPDR1, AP001412.1, AC134349.1, HSD3B7, MASP2, PRMT5-DT,
ABHD13, POLR1A, NYAP1, ENSG00000229048, ENSG00000272894, ING4, ZNF569, SNHG32, AC092265.1, MIR4999, RPL17P45, CYCS, WSB2, CYLD-AS1, GFM1, Z93241.1, TRMT10C, RNFT2, NDUFAF4, FO704657.1, H3C8, ZNF281, AP2A2, CD79B, ATF4,
FAM43A, RANBP1, PLEKHA8, COBL, PSMB6, LAMTOR1, PRDM2, AC133550.3, AC073530.1, MLLT6, ZNF318, RAB5IF, NOL4L-DT, POFUT3, LOC124904767, TSNAX, LOC124905119, CCNT2, METTL13, CA2, MIR194-2HG, ENSG00000256044, COMT, MAP3K12, C2CD2,
RAB22A, APOBEC3B, LAD1, BEND3, DANCR, KIF21A, ENSG00000272162, TMPRSS4, PDCD10, DNAAF5, DNAJA1, CSF1R, ZMYND19, TRAV13-2, IRAG1-AS1, ACLY, LOC124904882, GBA1, RNMT, CDC42EP1, AP003306.1, NUS1, PPP1R9A, LOC105374428, ENSG00000224916,
AFAP1L2, LRP4-AS1, MS4A3, TMEM63A, CEMIP, ENSG00000231005, PPME1, UBXN4, TAF11, INTS5, ETV5, U2SURP-AS1, TTC23L-AS1, SYNPO2L, FAM187A, FSD1, RRP8, DIDO1, PPM1L, SPATA33, MPV17L2, ENSG00000253549, IREB2, ABHD11, MYEOV,
TXLNA, AC004895.1, RSRC1, CYB5B, CCNG2, AL138760.1, RPS18, RPUSD2, SCARNA16, RPRM, AC016586.1, TAB2, WWC2-AS1, ENSG00000234174, GLI4, ENSG00000223782, TMED9, VSIG10, GGCX, DAB2
